Organism: Homo sapiens
Source: Probes & Drugs

Targets (4):
- JAK3 (Janus kinase 3): inhibitor; covalent; biochemical pActivity 7.14
- TYK2 (tyrosine kinase 2): covalent
- JAK2 (Janus kinase 2): covalent
- JAK1 (Janus kinase 1): covalent; biochemical pActivity 6.01

Compound: PD135256
